ABarpapaapa
Caenorhabditis elegans, WormBase anatomy annotations

embryonic cell

Identifier: WBbt:0006345
Parent terms: is a apoptotic cell; is a embryonic cell

Genes expressed here (3):
- egl-18 (Putative transcription factor egl-18): WBPaper00004833
- hcp-3 (Histone H3-like centromeric protein hcp-3): uncertain, WBPaper00005281
- elt-6 (Transcription factor elt-6): WBPaper00004833
